Relations of Homo sapiens ALS2 in MSigDB transcription factor motif sets, through Pathway Commons

ALS2 has its expression controlled by ATF2; ATF3; CREB1; JUN; LEF1; NFE2L2; REPIN1; SP1; SREBF1; ZEB1.